# EW-16

Organism: Homo sapiens
Source: Enrichr library DepMap WG CRISPR Screens Sanger CellLines 2019
Set type: genes whose CRISPR knockout reduces the fitness of a cancer cell line
Resource: https://depmap.org/

Genes (498):
METAP1, NUDCD3, VMA22, KLF6, HEPN1, LIMS4, RPN1, CELSR2, ZEB2, USP8, RILP, CNTNAP3B, DCLRE1B, ARHGAP21, HYOU1, BRAP, NXF2, IFNL2, E4F1, OSTC, POC1B-GALNT4, YAP1, TFAM, RPS6KA6, PERP,
CIAO2A, TTF2, STAG2, C2orf76, TBCE, CHTF8, GTF3C5, NAA25, SRP14, ADH5, BARD1, RNF103-CHMP3, HMGCLL1, RPL26L1, INO80B, GTF2IRD2B, KRTAP12-4, PRB1, VTI1B, YEATS4, LAGE3, DNMT1, TIPARP, MBTPS1, ATP5MGL,
CCDC158, MLST8, NUP35, KPNA4, ZC3H13, DHX33, DDA1, ILK, MIS18A, EIF4H, NOC3L, NSMCE1, HNRNPCL1, DPAGT1, DNAJC9, SFSWAP, CFAP20, GATB, ATAD5, NIPBL, NDUFA1, ELP2, STN1, CDK4, VRK1,
ZNF285, PRDX2, BRCA2, ZNF559, MTIF2, ARPC2, CNTN1, PIK3R4, DYNLL1, TMEM236, ARFRP1, NELFA, SLF2, SFTA2, SDHD, SKA3, CENATAC, GOT2, PAPOLA, TBL1XR1, DNAAF10, DCTN1, EEF2KMT, LSM10, MRPL16,
NAE1, CFDP1, AIRIM, CXCL2, FAM133B, PDS5A, ANKRD36, CCNL1, LGSN, UBA3, MRPS5, PAXBP1, KRTAP19-6, VPS37A, DAP, MVD, NSMCE3, MTERF3, RAD51D, MRPS18A, H4C11, CCDC69, SLC25A28, POLR1D, TCERG1,
POTEG, GABPB1, RTEL1, ORC5, TTC4, RNF168, GTF2H4, SNRPC, STRADB, ZC3H18, MRGBP, KRTAP4-7, MRPL17, CRIPT, PRB4, MNAT1, CCDC86, TSEN34, CCAR1, COX20, ATP5PB, C19orf53, TXNRD1, PPP4R2, NOTCH2NLA,
KDM2A, MEIS3, CACYBP, API5, FECH, PTMS, SEC62, PGAM1, NOC4L, STARD7, OLFML1, DDX19A, AKAP17A, GTF3C3, SRPRB, TEX46, RCC2, DGCR6, SLC25A5, COG3, PNKP, MIS18BP1, DRD5, NELFE, YY1,
FOXM1, CTAG1B, NR2C2AP, TPRKB, PRDX3, IPO7, TELO2, MICOS10, CDIPT, FLI1, RPL10, CTU1, EXOC5, VPS51, VMA21, XRN1, ASH2L, WDR55, CCDC174, WBP1, TSEN54, OTUD5, NDUFA9, TSEN2, CENPO,
OGDH, LAMB4, PSMD8, GTF2H2, MMS19, LPCAT3, FIBCD1, CDAN1, KRT8, SRSF6, KRTAP5-8, CRIPTO, GPR61, SRRM2, AIFM1, RTCB, ADGRG4, NOP53, CIRSR, CTC1, TLK2, NOP9, ALG13, FAAP24, IDI1,
MRPL10, GTF2H3, TOMM20, HBS1L, ZNF431, CHCHD3, AK2, GPHRA, THG1L, ZMAT5, UBE4B, FNBP4, ASCC3, EMC3, H2BC12, SOD2, VPS53, MBTPS2, ETV6, HSCB, DSCC1, CPSF4, FURIN, TKT, WAC,
H4C9, FANCM, SVBP, PPRC1, SEC16A, FAM168A, TIMM22, AJM1, RPS19BP1, UQCRC1, SUPT4H1, MYL12A, TRMT11, CALML6, GJA1, RPAIN, ITGAV, CTAGE9, LCE5A, FAM91A1, DCP2, PCDH10, ANLN, ACTR1A, POLR3D,
GLE1, DPPA3, SCGB1C1, FNTB, BUD13, FERMT2, RNF40, EIF4B, ATMIN, UBE2S, NSMCE2, KRTAP4-8, NDOR1, H2AC12, ARMC10, EIF4G1, DDX51, RFPL4AL1, SMARCA4, PI4KB, RPL36AL, NHLRC2, BLTP2, PTPMT1, CD3D,
SHLD1, XRCC2, HYDIN, ZNF468, ZFR, INTS5, TIPRL, SPRR1B, GPX4, LRRC37A3, DNAJC19, MAGEB6, MIX23, SASS6, GOLGA8M, HPCAL1, ZNF730, EMC7, ADAR, GFPT1, KANSL1, RRP36, HUS1, PPP1CA, RBM48,
UROD, NFYA, G6PD, SUGT1, ARL11, BAP1, XRCC3, TAF13, POU5F1, ZC3H3, MRPL45, HNRNPA1, IPO9, FABP5, RTTN, DDX11, RNF4, NDUFAF2, H2AC7, C5orf15, PRP4K, SEC61B, ZNF286B, ZNHIT1, REV3L,
NMT1, CUL1, GTF3C4, RIC1, XAGE3, TPI1, RBM10, GAPDH, LGALS9, PFN1, LENG8, SOCS3, AMD1, CDIN1, EXOC8, CAND1, ATP5F1C, CSTF1, SHLD2, NOLC1, SHQ1, SLC25A51, CWC25, NBAS, SPRR2G,
DNAJB11, INTS12, ATF4, KAT5, UBE2T, PIK3C3, IGF1R, FAM25A, KRTAP4-9, CLASRP, TEAD4, CTU2, CEP192, MED8, FAM86C1P, EEF1G, TBCC, ORC2, USP36, VPS36, PDCL2, WDR7, PPP1R14B, MRPL57, TRMT6,
SRP72, TRMT10C, TRIM8, PQBP1, GNB1L, TRAIP, RPN2, YWHAZ, RWDD4, PYURF, TAF8, DIDO1, CBLL1, HNRNPM, FFAR4, STT3A, OSBP, SLC7A1, C12orf75, EIF1AY, PTTG2, PIGY, MOCS3, ELP5, PA2G4,
FAM204A, ESCO2, BAK1, ZNF141, NUMA1, CMC1, HMGN4, OCM2, NSMCE4A, MPRIP, NDUFAB1, PELO, COG1, SSX5, SMS, TUBG2, NFYB, PRAC1, HSPD1, RAB1A, ZNF236, VPS26A, SLC25A38, DOHH, METTL3,
SSX3, ZNF443, GCSH, FANCI, PDCL, FXN, COG8, VPS54, TBC1D28, OLA1, DDX55, TAF2, GLRX3, VPS72, BLM, ATP23, GRPEL2, COXFA4, VCX2, MT1A, DEFB103B, PIGC, NT5DC1, WDR44, NOP2,
NACA, HMGB3, SCARF1, HIKESHI, AMBRA1, SRF, NFE2L3, SMG7, RNASEK, H2AZ1, EIF4G2, CDCA5, RAP1B, GNAQ, VPS13D, HSP90B1, ACTR3, ERCC1, VMA12, TRAPPC13, ITGB1, SLX4, CSNK2A1
